H3K4me3 K562 hg19 (part 1 of 2)
Homo sapiens, Enrichr library ENCODE Histone Modifications 2015

Set type: genes marked by a histone modification in a cell type, from ChIP-seq
Resource: http://genome.ucsc.edu/ENCODE/downloads.html

Genes (4605):
A1BG, AACS, AAK1, AARSD1, AASDH, ABAT, ABCA15P, ABCA2, ABCB10, ABCB8, ABCD1, ABCD2, ABCD3, ABCE1, ABCG2, ABCG4, ABHD1, ABHD11, ABHD17B, ABHD17C, ABHD6, ABL2, ABRAXAS1, ABTB1, ACACA,
ACAD8, ACADM, ACADSB, ACAT2, ACBD4, ACE, ACIN1, ACO1, ACOT7, ACOT8, ACOX1, ACOXL, ACP6, ACSL1, ACTA2, ACTB, ACTL10, ACTL6B, ACTMAP, ACTR3C, ACVR2A, ACY3, ACYP1, ADA, ADAM15,
ADAM17, ADAM22, ADAM3A, ADAM9, ADAMTS7, ADAMTSL5, ADAR, ADARB1, ADAT3, ADCK1, ADCY9, ADD1, ADGRA2, ADGRB2, ADGRD1, ADGRF3, ADGRG6, ADGRV1, ADIPOR1, ADISSP, ADNP, ADNP2, ADO, ADORA2B, AFDN-DT,
AFG1L, AFTPH, AGBL4, AGBL5, AGO3, AGPAT1, AGPAT4, AGPAT5, AHDC1, AHI1, AHI1-DT, AHSA1, AIDA, AIF1L, AIFM1, AIFM3, AIG1, AIMP2, AIP, AK1, AK7, AK9, AKAP13, AKAP5, AKAP7,
AKAP8, AKIP1, AKIRIN2-AS1, AKR7A2, AKTIP, ALDH16A1, ALDH4A1, ALDH5A1, ALDOC, ALG12, ALG14, ALG6, ALG8, ALG9, ALKBH4, ALKBH5, ALKBH6, ALKBH7, ALOXE3, ALPK1, ALPL, ALS2, ALS2CL, ALYREF, AMACR,
AMER1, AMIGO1, AMIGO2, AMN1, AMZ2, AMZ2P1, ANAPC2, ANGEL2, ANKEF1, ANKLE1, ANKMY2, ANKRA2, ANKRD11, ANKRD13A, ANKRD18B, ANKRD18DP, ANKRD20A5P, ANKRD20A8P, ANKRD24, ANKRD26, ANKRD27, ANKRD29, ANKRD31, ANKRD33, ANKRD33B,
ANKRD34A, ANKRD37, ANKRD39, ANKRD44, ANKRD52, ANKRD6, ANKRD63, ANKS1A, ANKS1B, ANKS3, ANO5, ANO6, ANO9, ANTKMT, ANXA4, ANXA6, AP1AR, AP1M1, AP1S3, AP3B2, AP3M1, AP3S2, AP4B1, AP4M1, AP4S1,
AP5B1, AP5S1, APAF1, APBB1, APEH, APEX1, APH1B, APIP, APLN, APOBEC3B, APOBEC3C, APOBEC3D, APOC1, APOC1P1, APOD, APOL6, APOLD1, APOM, APOO, AQP11, AQP8, ARAP3, ARC, AREL1, ARFGEF2,
ARFIP1, ARFIP2, ARHGAP10, ARHGAP11A, ARHGAP11B, ARHGAP21, ARHGAP22, ARHGAP24, ARHGAP27, ARHGAP29, ARHGAP33, ARHGAP42, ARHGAP44, ARHGDIB, ARHGEF10, ARHGEF12, ARHGEF18, ARHGEF26-AS1, ARHGEF40, ARID1A, ARID2, ARID3A, ARID4A, ARID5B, ARIH2OS,
ARL16, ARL2, ARL2-SNX15, ARL4C, ARL4D, ARL5B, ARL6, ARL6IP4, ARL6IP6, ARMC1, ARMC10, ARMC2, ARMC3, ARMC6, ARMC9, ARMCX5, ARMCX5-GPRASP2, ARMH1, ARMH4, ARPC1A, ARPC4-TTLL3, ARPC5L, ARRB2, ARRDC2, ARSA,
ARSK, ART4, ART5, ASAH2B, ASAP1, ASAP3, ASB16-AS1, ASB3, ASCC3, ASCL2, ASF1B, ASH1L, ASIC4, ASPHD2, ASPNAT, ASPSCR1, ASTE1, ASXL1, ATAD2B, ATAD3A, ATAD3B, ATF2, ATF7IP, ATG10, ATG16L2,
ATG2A, ATG2B, ATG3, ATOSB, ATP10D, ATP1B1, ATP1B2, ATP5MC1, ATP5ME, ATP5MG, ATP5MK, ATP5PB, ATP6AP2, ATP6V0A1, ATP6V1E1, ATP8A1, ATP8A2, ATP8B1, ATXN7, ATXN7L1, AUP1, AURKC, AVL9, AZIN2, B3GNT1,
B3GNT3, B3GNT4, B3GNT9, B4GALNT4, B9D1, B9D2, BABAM2, BACE2, BAG4, BAG5, BAGE, BAGE2, BAGE3, BAGE4, BAGE5, BAHD1, BAIAP2, BAIAP3, BAMBI, BANP, BAZ1B, BBLN, BBS10, BBS2, BBS5,
BBS9, BCAM, BCAP29, BCAR3, BCAS2, BCAS3, BCAS4, BCKDK, BCL10, BCL2L1, BCL2L12, BCL3, BCL7A, BCL9L, BCO2, BCR, BCS1L, BEND6, BEST1, BICD1, BICRA, BID, BIK, BIN1, BIRC2,
BIRC3, BLCAP, BLMH, BLOC1S3, BLOC1S6, BLZF1, BMAL2, BMP1, BMP8A, BMP8B, BMPR2, BMS1, BOD1L1, BOK, BOK-AS1, BOLA3, BOP1, BORA, BORCS7, BORCS7-ASMT, BORCS8, BORCS8-MEF2B, BPTF, BRCA1, BRCC3,
BRD9, BRF2, BROX, BRPF1, BRPF3, BRWD1, BSG, BSN, BSN-DT, BST2, BTAF1, BTBD10, BTBD9, BTD, BTF3L4, BTG2, BTN3A1, BTN3A2, BUB1, BYSL, BZW2, C10orf71, C11orf21, C11orf24, C11ORF48,
C11orf52, C11orf65, C11orf68, C11orf91, C11orf96, C12orf60, C12orf75, C14orf119, C14orf39, C16orf46, C17orf75, C19orf12, C19orf73, C1GALT1, C1orf159, C1orf174, C1orf220, C1orf35, C1orf53, C1orf56, C1QL4, C1QTNF2, C1R, C1RL-AS1, C21orf91,
C2orf42, C2orf68, C2orf72, C2orf76, C3AR1, C3orf38, C3orf70, C3orf80, C4orf46, C5orf15, C5orf22, C6orf62, C8orf33, C8orf82, C9orf85, CA1, CA11, CA13, CA5B, CABP1, CACFD1, CACNA1G, CACNB3, CACTIN-AS1, CACYBP,
CADM2, CADM4, CAHM, CALCOCO1, CALM2, CALM3, CAMK1, CAMK1D, CAMK2G, CAMK2N1, CAMK4, CAMKMT, CAMSAP1, CAMSAP3, CAMTA2, CAND2, CAP1, CAPG, CAPN1, CAPN5, CAPRIN2, CAPS2, CARD10, CARD8, CARINH,
CARMIL3, CARS1, CASC2, CASK, CASKIN1, CASKIN2, CASP10, CASP6, CASP8AP2, CASP9, CASTOR3P, CASZ1, CATSPERQ, CBLB, CBLL1, CBS, CBX3, CBX7, CC2D1B, CCDC102A, CCDC107, CCDC110, CCDC121, CCDC124, CCDC127,
CCDC134, CCDC138, CCDC142, CCDC149, CCDC15, CCDC157, CCDC159, CCDC171, CCDC178, CCDC18, CCDC180, CCDC184, CCDC186, CCDC22, CCDC24, CCDC28A, CCDC39, CCDC57, CCDC61, CCDC63, CCDC68, CCDC7, CCDC74B, CCDC8, CCDC82,
CCDC85A, CCDC85B, CCDC85C, CCDC90B, CCDC97, CCNF, CCNG2, CCNL1, CCNL2, CCNQ, CCSAP, CCSER2, CCT6A2P, CCT7, CCZ1, CCZ1B, CD164, CD226, CD274, CD276, CD2BP2, CD302, CD37, CD3D, CD40,
CD83, CD9, CD99L2, CDADC1, CDC14B, CDC20B, CDC23, CDC25A, CDC40, CDC42BPA, CDC42BPG, CDC42EP3, CDC50A, CDC7, CDCA2, CDCA5, CDCA7L, CDH15, CDHR1, CDIN1, CDK11A, CDK11B, CDK19, CDK20, CDK2AP1,
CDK2AP2, CDK5R1, CDK5RAP1, CDK8, CDKL1, CDKL3, CDKN2AIP, CDON, CDT1, CDYL2, CEBPA, CEBPG, CEBPZ, CELA2A, CELF5, CELSR2, CENATAC, CENPBD1P, CENPK, CENPL, CENPM, CENPN, CENPO, CENPP, CENPQ,
CENPS, CENPS-CORT, CENPT, CEP104, CEP112, CEP162, CEP170B, CEP19, CEP192, CEP250, CEP290, CEP41, CEP43, CEP44, CEP55, CEP57L1, CEP63, CEP68, CEP76, CEP78, CEP83, CEP85L, CEP89, CEP97, CERCAM,
CERS5, CERT1, CES2, CETN1, CFAP119, CFAP20DC, CFAP221, CFAP263, CFAP298, CFAP299, CFAP410, CFAP418, CFAP61, CFAP68, CFAP69, CFAP95, CFDP1, CFL2, CFP, CGGBP1, CGN, CHAC1, CHAMP1, CHCHD1, CHCHD10,
CHCHD4, CHD3, CHD8, CHDH, CHEK2, CHERP, CHGB, CHID1, CHKB, CHKB-CPT1B, CHLSN, CHMP2B, CHMP4A, CHN1, CHORDC1, CHRAC1, CHRD, CHRNA5, CHRNB4, CHST13, CHSY1, CHTF8, CIAO1, CIAO2B, CIAPIN1,
CIB2, CIC, CIDECP1, CIMIP5, CIMIP6, CINP, CIPC, CIRSR, CISD1, CISD2, CIT, CITED4, CKAP2, CKAP4, CKMT1B, CLCN5, CLDN7, CLHC1, CLIP1, CLK2, CLMN, CLP1, CLPB, CLPSL2, CLPTM1L,
CLSPN, CLUHP3, CLVS2, CMC2, CMPK2, CMSS1, CMTM4, CMTM7, CNN2, CNNM2, CNOT12, CNOT2, CNOT3, CNOT6, CNOT6L, CNOT9, CNP, CNPY4, COA3, COA4, COA6, COA7, COBLL1, COL16A1, COL23A1,
COL6A2, COL6A4P1, COLGALT2, COMMD10, COMMD6, COMMD9, COPA, COPB1, COPB2, COPE, COPG1, COPG2, COPS5, COPS8, COQ10A, COQ5, COQ6, COQ9, CORO1A, CORO1B, CORO7, CORO7-PAM16, COTL1, COX15, COX4I1,
COX5B, COX7A2, COXFA4L3, CPEB1, CPEB2, CPEB4, CPNE7, CPNE8, CPPED1, CPS1, CPSF2, CPSF3, CPSF4, CRABP2, CRACR2B, CRAMP1, CREB3L1, CREBBP, CREBL2, CRELD1, CRIP2, CRIP3, CRNDE, CROT, CRTC1,
CRTC3, CRY1, CRY2, CRYAB, CRYBB1, CRYBB2P1, CRYL1, CRYZ, CSAD, CSGALNACT2, CSRP2, CSTF2, CSTF2T, CT62, CTBS, CTDNEP1, CTDSP2, CTDSPL, CTDSPL2, CTF1, CTHRC1, CTNNA1, CTNS, CTPS1, CTPS2,
CTR9, CTSA, CTSO, CTTN, CTTNBP2, CTU2, CUL1, CUL2, CUL4A, CUL9, CUX1, CXADR, CXCL1, CXCL2, CXCL3, CXCL8, CXCR4, CXorf58, CXXC1, CXXC1P1, CXXC4, CYB561, CYB561D1, CYB561D2, CYB5A,
CYB5D1, CYB5D2, CYB5R1, CYBC1, CYFIP2, CYLD, CYP26A1, CYP2S1, CYP2U1, CYP46A1, CYP4F22, CYP4V2, CYRIB, CYS1, DACT1, DAD1, DAGLA, DAGLB, DALRD3, DAP3, DAPK1, DAPK2, DARS2, DBI, DBIL5P,
DCAF1, DCAF11, DCAF13, DCAF16, DCAF4, DCAF6, DCHS2, DCLK2, DCLRE1A, DCLRE1B, DCLRE1C, DCPH1, DCPS, DCTN5, DCUN1D2, DDHD2, DDIAS, DDN, DDOST, DDX1, DDX11L2, DDX19A, DDX31, DDX49, DDX5,
DDX50, DDX51, DDX53, DDX54, DDX55, DDX60, DDX60L, DEF8, DEFB124, DEFB133, DELE1, DENND11, DENND2B, DENND2C, DENND6B, DEPDC5, DEPDC7, DEPP1, DERL3, DESI1, DEUP1, DEXI, DGAT2, DGAT2L6, DGCR6L,
DGCR8, DGKD, DGKH, DHDDS, DHDH, DHFR2, DHODH, DHRS1, DHRS12, DHRS4, DHX29, DHX35, DHX57, DIAPH3, DICER1, DIDO1, DIMT1, DIPK1A, DIPK2A, DIRAS1, DIS3L, DIS3L2, DISC1, DISP1, DISP2,
DISP3, DKFZP434A062, DLAT, DLD, DLG1, DLG4, DLGAP1-AS1, DLX2, DMAP1, DMXL1, DNAAF11, DNAAF19, DNAAF3, DNAAF5, DNAAF8, DNAAF9, DNAH12, DNAH6, DNAH7, DNAI1, DNAI4, DNAJA1, DNAJA3, DNAJB5, DNAJB9,
DNAJC10, DNAJC13, DNAJC17, DNAJC22, DNAJC28, DNAJC3, DNAJC30, DNAJC4, DNAJC5, DNAL1, DNALI1, DNM3, DNMBP, DNMT1, DNMT3A, DNPH1, DOCK2, DOCK3, DOCK4, DOCK7, DOCK8, DOK1, DOLK, DOLPP1, DOP1B,
DORIP1, DPCD, DPH5, DPH6, DPM1, DPP3, DPY19L1, DPY19L3, DPYD, DRAM1, DRAM2, DRAP1, DRC2, DRC5, DRC7, DRC8, DSCR4, DSCR8, DSE, DSEL, DSTN, DTWD2, DTX3L, DTYMK, DUS2,
DUSP1, DUSP10, DUSP18, DUSP19, DUSP26, DUSP3, DUSP4, DXO, DYNC2H1, DYNC2I2, DYNLL1, DYNLL2, DYNLRB1, DYNLRB2, DYNLT2, DYRK1A, DYSF, DZIP1L, E2F6, E2F7, EAF2, EBF1, ECH1, ECHDC1, ECHS1,
EDC3, EDEM2, EDF1, EED, EEF1A2, EEF1AKMT2, EEF1B2, EEF1D, EEF1DP3, EEF2, EEF2KMT, EEIG1, EEPD1, EFCAB12, EFCAB7, EFHB, EFHD1, EFL1, EFNA1, EFNA4, EFNB1, EFNB2, EGR4, EHD3, EHHADH,
EIF1AD, EIF1AX, EIF2AK2, EIF2AK3, EIF2B1, EIF2B3, EIF2B4, EIF2B5, EIF2S1, EIF3F, EIF3I, EIF3J, EIF3L, EIF4ENIF1, EIF4G3, EIF4H, EIPR1, ELAPOR2, ELK3, ELL3, ELMO2, ELMOD1, ELOB, ELOF1, ELOVL3,
ELOVL5, ELP1, ELP2, ELP6, EMC2, EMC3, EMC4, EMC6, EMC7, EMC8, EMID1, EML1, EML3, EML5, EMP3, EMX1, ENDOG, ENDOV, ENKUR, ENO1, ENOSF1, ENPP1, ENSA, ENTPD2, ENTPD3,
ENTPD3-AS1, ENTPD4, ENTPD8, ENTR1, EOGT, EOMES, EP300, EPB41L4B, EPB42, EPC2, EPHB2, EPHB4, EPHX1, EPHX2, EPM2A, EPN1, EPOP, EPSTI1, ERAL1, ERBB2, ERBB3, ERC1, ERCC1, ERCC2, ERCC4,
ERCC6, ERCC6L, ERCC8, ERF, ERICH6, ERLIN1, ERMAP, ERMARD, ERMN, ERP29, ERP44, ERVFRD-1, ERVK13-1, ESPN, ESR2, ESRRA, ESS2, ETFDH, ETHE1, ETNPPL, ETS2, ETV6, EVC, EVI2B, EVI5,
EVI5L, EWSR1, EXD3, EXO1, EXO5, EXOC3, EXOC5, EXOSC1, EXOSC3, EXOSC5, EXOSC6, EXOSC7, EXOSC8, EXOSC9, EXTL3, F2RL1, F2RL3, F3, F5, FA2H, FAABTP, FAAP100, FABP5P3, FADS6, FAF2,
FAHD2A, FAHD2B, FAM111A, FAM114A2, FAM117B, FAM120A2P, FAM120AOS, FAM124A, FAM131C, FAM156A, FAM161A, FAM161B, FAM168A, FAM168B, FAM171A1, FAM171A2, FAM171B, FAM174A, FAM174C, FAM181B, FAM185A, FAM216A, FAM218A, FAM219B, FAM222A,
FAM234B, FAM241B, FAM3A, FAM43A, FAM47E-STBD1, FAM76A, FAM78A, FAM86B1, FAM86C1P, FAM86DP, FAM86EP, FAM90A1, FAM91A1, FAM9B, FAN1, FANCB, FANCE, FASTKD2, FASTKD3, FASTKD4, FAU, FAXC, FAXDC2, FBF1, FBH1,
FBXL13, FBXL15, FBXL16, FBXL19-AS1, FBXL20, FBXL6, FBXL8, FBXO11, FBXO17, FBXO2, FBXO32, FBXO45, FBXO48, FBXO8, FBXW11, FBXW2, FBXW7, FBXW8, FCF1, FCHSD1, FCHSD2, FCSK, FDX1, FDXACB1, FEM1B,
FEZ1, FGF14-IT1, FGF2, FGF22, FGF5, FGFR1OP2, FGFR4, FGFRL1, FGGY, FHIP1A, FHOD3, FIBCD1, FIBP, FIG4, FIS1, FIZ1, FJX1, FKBP7, FKBP8, FKTN, FLCN, FLJ30679, FLJ34208, FLJ36000, FLJ36777,
FLNC, FLT3LG, FLT4, FLYWCH2, FMC1, FMNL1, FMNL2, FMO4, FN3K, FNBP1, FNBP1L, FNDC4, FNIP2, FOS, FOXA1, FOXJ2, FOXO4, FOXP1, FOXP4, FRA10AC1, FRAT1, FRAT2, FRG1BP, FRK, FRMD3,
FRMD6-AS1, FRMPD1, FRRS1, FSAF1, FSIP1, FST, FSTL3, FTCDNL1, FTL, FTSJ3, FUBP3, FUCA1, FUCA2, FUNDC2, FURIN, FUT2BP, FUZ, FXR1, FYB1, FYN, FYTTD1, FZD1, FZD2, FZD4, FZD5,
FZD8, FZD9, G0S2, G3BP1, GAA, GAB1, GABARAPL2, GABBR2, GABPA, GABPB1-IT1, GABRE, GABRQ, GAD1, GADL1, GALNS, GALNT10, GALNT16, GALNT18, GALNT4, GALNT6, GALNTL6, GAN, GAREM1, GAREM2, GARIN5A,
GARS1, GART, GATC, GATD1, GBE1, GCC2, GCHFR, GCNT2, GCOM1, GCSH, GDAP1, GDPD5, GEM, GEMIN6, GET3, GFOD2, GFPT1, GFPT2, GGA1, GGH, GGN, GGPS1, GGTA1P, GIPC1, GJA3,
GJC3, GKAP1, GLA, GLE1, GLIDR, GLIPR1L2, GLIPR2, GLMN, GLMP, GLOD4, GLRA3, GLRX5, GLS2, GLT8D1, GLT8D2, GLTP, GLUL, GLYCTK, GMDS, GMFB, GMIP, GMNN, GMPPA, GMPPB, GNAI3,
GNAO1, GNAQ, GNAZ, GNB2, GNG12, GNG5, GNG7, GNG8, GNL3, GNPAT, GNPDA1, GNPTG, GNRHR2, GNS, GOLGA3, GOLGA4, GOLM2, GOLPH3L, GOLT1B, GON7, GORAB, GORASP1, GORASP2, GOSR1, GOT1L1,
GPAM, GPAT3, GPATCH11, GPC2, GPC5, GPD1, GPN1, GPN3, GPR107, GPR137, GPR155, GPR161, GPR162, GPR176, GPR3, GPR37, GPR68, GPRASP3, GPRC5B, GPS1, GPS2, GPT2, GPX8, GRAMD1C, GRAP2,
GRHL1, GRHPR, GRIK1, GRIN1, GRIN2D, GRIN3B, GRIPAP1, GRK3, GRSF1, GRWD1, GSDMD, GSE1, GSEC, GSTA4, GSTM4, GSTP1, GSTT1, GTF2A1, GTF2E1, GTF2F1, GTF2H1, GTF2H2C, GTF2H2C_2, GTF2H3, GTF2H5,
GTF3C1, GTF3C4, GTF3C6, GTPBP3, GTSE1, GUCD1, GUSB, GUSBP1, GUSBP4, GXYLT2, H2AC1, H2AC15, H2AC20, H2AC25, H2BC15, H2BC18, H2BC21, H2BC26, H4C9, H6PD, HABP4, HACD1, HACL1, HADHA, HADHB,
HAMP, HAP1, HAPSTR1, HARS1, HARS2, HAS3, HAUS3, HAUS6, HAUS7, HBEGF, HBQ1, HBZ, HCFC1R1, HDAC1, HDAC4, HDAC5, HDAC9, HDGFL2, HDGFL3, HDHD2, HDHD3, HDHD5-AS1, HDLBP, HEATR6, HEBP1,
HEBP2, HECTD2, HECTD4, HECW2, HELLS, HEMK1, HEMK2, HERC3, HERPUD1, HES2, HES7, HEXD, HEXIM1, HEYL, HGS, HIC1, HIC2, HID1, HIGD2A, HINFP, HINT2, HINT3, HIP1R, HIPK1, HIPK3,
HIRA, HIRIP3, HIVEP1, HJV, HLCS, HLF, HNRNPA1L2, HNRNPH2, HNRNPK, HNRNPUL2, HNRNPUL2-BSCL2, HOMER1, HOMEZ, HOOK3, HOTTIP, HOXB2, HOXB4, HOXC10, HOXC13, HOXD8, HPCA, HPCAL4, HPS5, HRC, HS1BP3,
HS2ST1, HS6ST1, HSD17B7, HSD17B7P2, HSD3B7, HSD52, HSF1, HSPA12A, HSPA13, HSPA1L, HSPA6, HSPBAP1, HSPE1, HSPE1-MOB4, HTATSF1, HTR7, HTR7P1, HTRA2, HTT, HTT-AS, HYAL3, HYCC2, HYDIN, HYI, HYKK,
HYOU1, ICA1, ICA1L, ICAM1, ICE1, IDH3B, IDH3G, IDI1, IDUA, IFI27L1, IFI27L2, IFI6, IFIH1, IFIT1, IFIT2, IFIT3, IFIT5, IFNAR1, IFRD1, IFT172, IFT22, IFT25, IFT43, IFT52, IFT56,
IFT57, IFT70A, IFT70B, IFT88, IGBP1, IGF1R, IGFBP6, IGHMBP2, IKBIP, IKBKB, IKZF1, IKZF3, IKZF5, IL10RA, IL11RA, IL12A, IL12RB1, IL13RA1, IL15, IL17D, IL17RC, IL17RE, IL1RAP, IL2RG, IL4R,
IL5RA, IL6R, IL6ST, ILDR2, ILF2, IMP4, IMPA2, INAFM1, ING1, ING2, ING5, INKA1, INO80, INPP4A, INPP5F, INPP5K, INSRR, INSYN2B, INTS13, INTS15, INTS3, INTS9, INTU, IP6K1, IPO13,
IPO9, IPPK, IQCB1, IQGAP2, IQSEC3, IQUB, IRAK4, IREB2, IRF1, IRF3, IRF6, IRF7, IRGQ, IRS2, IRX5, ISG15, ISG20, ISM2, ISY1, ISY1-RAB43, ISYNA1, ITGA2, ITGA6, ITGAV, ITGB1BP1,
ITGB1BP2, ITGB3BP, ITGB5, ITIH4, ITM2C, ITPKC, ITPR1, ITPR3, ITSN1, IWS1, JADE2, JAG1, JAK1, JAZF1-AS1, JDP2, JMJD7, JMJD7-PLA2G4B, JMY, JOSD1, JOSD2, JPH1, JRKL, JTB, KANK1, KANK2,
KAT2B, KAT6A, KAT6B, KAT7, KAT8, KATNA1, KATNAL1, KATNAL2, KATNB1, KBTBD3, KBTBD4, KBTBD7, KBTBD8, KCNAB2, KCNH1, KCNH3, KCNH5, KCNH6, KCNJ11, KCNMB4, KCNN1, KCNN3, KCNQ5, KCNRG, KCNS3,
KCTD11, KCTD12, KCTD13, KCTD15, KCTD16, KCTD17, KCTD19, KCTD2, KCTD20, KCTD21, KDELR3, KDF1, KDM4A, KDM4C, KDM7A, KDM8, KDSR, KEL, KHDRBS1, KHDRBS3, KHK, KIAA0040, KIAA0319, KIAA0319L, KIAA0513,
KIAA0753, KIAA0825, KIAA0930, KIAA1328, KIAA1549, KIAA1586, KIAA1958, KICS2, KIF17, KIF18A, KIF26B, KIF3A, KIF3B, KIF4A, KIF5A, KIF6, KIF9, KIF9-AS1, KIRREL2, KLC1, KLC2, KLC3, KLC4, KLF12, KLF13,
KLF14, KLF2, KLF3-AS1, KLF4, KLF5, KLF7, KLHDC1, KLHDC3, KLHDC4, KLHL17, KLHL18, KLHL2, KLHL22, KLHL26, KLHL32, KLHL36, KLHL4, KLHL6, KLHL7, KLK13, KNDC1, KPNA3, KPNB1, KPTN, KRABD3,
KRABD4, KRAS, KRCC1, KREMEN1, KREMEN2, KRT10-AS1, KRT18, KRT222, KTN1, KYAT1, L2HGDH, LAGE3, LAMB1, LAMB2, LAMC1, LAP3, LAPTM4A, LAPTM4B, LARP1B, LARP7, LASP1, LATS1, LATS2, LCORL, LDB1,
LDHAL6B, LDHD, LEKR1, LEMD2, LENG1, LENG9, LEO1, LETM1, LGALS3, LGALSL, LIG1, LIG3, LIMA1, LIMD2, LIMS1, LIN52, LIN54, LIN9, LINC-PINT, LINC00028, LINC00200, LINC00265, LINC00574, LINC00954, LINC01446,
LINC01465, LINC01530, LINC01547, LINC02872, LIPG, LIPH, LIPT1, LIPT2, LITAF, LIX1L, LLGL1, LLGL2, LLPH, LMAN2, LMCD1, LMF1, LMOD1, LNPEP, LNX1, LOC100009676, LOC100128288, LOC100128292, LOC100128338, LOC100128640, LOC100129250,
LOC100129361, LOC100129387, LOC100129518, LOC100129845, LOC100130015, LOC100130093, LOC100130557, LOC100130581, LOC100130691, LOC100130700, LOC100130950, LOC100130987, LOC100131089, LOC100131193, LOC100131347, LOC100131434, LOC100131655, LOC100131691, LOC100132077, LOC100132352, LOC100132526, LOC100132707, LOC100132774, LOC100133091, LOC100133315,
LOC100133612, LOC100133957, LOC100133991, LOC100134368, LOC100134713, LOC100134868, LOC100144597, LOC100144603, LOC100233209, LOC100240735, LOC100268168, LOC100271836, LOC100272217, LOC100286793, LOC100287036, LOC100287042, LOC100287177, LOC100287482, LOC100287944, LOC100288069, LOC100288432, LOC100288846, LOC100288974, LOC100289178, LOC100289341,
LOC100289495, LOC100289511, LOC100292680, LOC100294362, LOC100302401, LOC100379224, LOC100498859, LOC100499177, LOC100499484, LOC100505483, LOC100505666, LOC100505678, LOC100505679, LOC100505681, LOC100505687, LOC100505702, LOC100505715, LOC100505768, LOC100505854, LOC100505894, LOC100505933, LOC100506012, LOC100506207, LOC100506233, LOC100506368,
LOC100506385, LOC100506394, LOC100506409, LOC100506474, LOC100506649, LOC100506686, LOC100506688, LOC100506776, LOC100506874, LOC100506963, LOC100507003, LOC100507050, LOC100507173, LOC100507194, LOC100507217, LOC100507373, LOC100507377, LOC100507462, LOC100507466, LOC100507557, LOC100507589, LOC100630918, LOC100859930, LOC144486, LOC145216,
LOC147646, LOC148413, LOC148696, LOC148824, LOC149837, LOC150185, LOC150776, LOC154761, LOC158572, LOC170425, LOC202181, LOC202781, LOC219347, LOC220729, LOC220906, LOC255025, LOC255512, LOC283481, LOC283856, LOC284023, LOC284385, LOC284648, LOC285074, LOC285501, LOC285540,
LOC285548, LOC338651, LOC338758, LOC338799, LOC339874, LOC340544, LOC344595, LOC375190, LOC387646, LOC387723, LOC387895, LOC388906, LOC389765, LOC391322, LOC399708, LOC400027, LOC400643, LOC400657, LOC400752, LOC400891, LOC401052, LOC401109, LOC401588, LOC402160, LOC439949,
LOC439994, LOC440173, LOC440434, LOC440600, LOC440700, LOC440925, LOC441242, LOC494558, LOC554206, LOC595101, LOC641298, LOC641518, LOC642236, LOC642846, LOC642852, LOC643037, LOC643542, LOC643650, LOC643770, LOC644145, LOC644656, LOC645166, LOC645431, LOC645434, LOC645513,
LOC646626, LOC646762, LOC646903, LOC647323, LOC648809, LOC654433, LOC727710, LOC728024, LOC728323, LOC728743, LOC728752, LOC728819, LOC729013, LOC729176, LOC729852, LOC730102, LOC731223, LOC80054, LOC84989, LOC96610, LONRF1, LOXL4, LPCAT4, LPIN3, LRAT,
LRATD2, LRBA, LRCH3, LRCH4, LRFN4, LRG1, LRGUK, LRP10, LRP11, LRP12, LRRC14, LRRC25, LRRC28, LRRC32, LRRC37A3, LRRC40, LRRC42, LRRC49, LRRC4B, LRRC61, LRRC71, LRRC8A, LRRC8C-DT, LRRC8E, LRRCC1,
LRRFIP2, LRRK1, LRRTM1, LRTOMT, LRWD1, LSM11, LSM14B, LSM3, LSM5, LSM7, LSR, LSS, LTA4H, LTBP1, LTBP2, LTBP3, LTO1, LURAP1, LY6S-AS1, LY75, LY75-CD302, LYL1, LYPLA2, LYRM2, LYRM4,
LYSET, LYSMD1, LYSMD2, LYST, LYZ, LZTR1, M6PR, MACF1, MACROD1, MAD2L1BP, MADD, MAF, MAFA, MAGEA12, MAGEA8, MAGEC2, MAGI1, MAGI3, MAGT1, MAIP1, MAK, MALT1, MAML1, MAML2, MAMLD1,
MAN1A2, MAN1B1, MAN2A1, MAN2B1, MAN2B2, MAN2C1, MANEA, MANEAL, MANF, MANSC1, MAP1LC3B2, MAP1S, MAP2K5, MAP2K7, MAP3K1, MAP3K10, MAP3K12, MAP3K14, MAP3K21, MAP3K3, MAP3K4, MAP3K6, MAP4, MAP4K2, MAPK1,
MAPK11, MAPK12, MAPK6, MAPK8IP2, MAPK9, MAPKAPK5, MAPKAPK5-AS1, MAPRE2, MARCHF8, MARCHF9, MARVELD1, MAST2, MAST4, MASTL, MAT2A, MATCAP1, MATCAP2, MATN3, MATR3, MAU2, MAX, MB21D2, MBD3, MBD5, MBD6,
MBLAC1, MBLAC2, MBOAT1, MBOAT7, MBTPS1, MC1R, MCAT, MCEE, MCFD2, MCIDAS, MCM3, MCM8, MCOLN3, MCPH1, MCRIP1, MCRIP2, MCTS2, MDGA1, MDH1B, MDH2, MDK, MDM2, MEAF6, MEAK7, MED1,
MED11, MED14, MED16, MED24, MED26, MED29, MED7, MED8, MEF2B, MEIG1, MEIS1, MEIS2, MEIS3, MEMO1, MEPCE, MERTK, MESP2, MEST, METTL15, METTL16, METTL18, METTL21A, METTL23, METTL27, METTL2A
